# L-glutamine metabolic process

Organism: Schizosaccharomyces pombe
Source: Gene Ontology annotations
Aspect: biological process
Evidence codes: IBA biological aspect of ancestor; IEA electronic annotation

The chemical reactions and pathways involving glutamine, 2-amino-4-carbamoylbutanoic acid.

Genes annotated directly (2):
- arg5 (arginine specific carbamoyl-phosphate synthase subunit Arg5): involved in, IEA
- ura1 (bifunctional carbamoyl-phosphate synthase/aspartate carbamoyltransferase Ura1): involved in, IEA; IBA

Further genes annotated to more specific terms (3):
- gdh1 (NADP-specific glutamate dehydrogenase Gdh1)
- glt1 (glutamate synthase Glt1)
- gln1 (glutamate-ammonia ligase Gln1)

Identifier: GO:0006541
Synonyms: glutamine metabolism
Parent terms: is a proteinogenic amino acid metabolic process
Child terms with annotated genes: ammonia assimilation cycle (3); L-glutamine biosynthetic process (1)
